Organism: Mus musculus
Source: Gene Ontology annotations
Aspect: biological process
Evidence codes: IDA direct assay; IEA electronic annotation; IGI genetic interaction; IMP mutant phenotype; ISO sequence orthology; ISS sequence or structural similarity

Genes annotated directly (15):
- Cdkn1a (cyclin dependent kinase inhibitor 1A): acts upstream of or within, IGI with Cdkn2a PMID:11551927
- Cdkn2a (cyclin dependent kinase inhibitor 2A): acts upstream of or within, IGI with Cdkn1a PMID:11551927
- Cfap100 (cilia and flagella associated protein 100): involved in, IMP PMID:40593606; ISO
- Ereg (epiregulin): involved in, ISS; IEA; ISO
- Fam3c (FAM3 metabolism regulating signaling molecule C): acts upstream of or within, IDA PMID:37226685
- Fermt1 (fermitin family member 1): involved in, ISS; IEA; ISO
- Fst (follistatin): acts upstream of or within, IMP (occurs in hair follicle) PMID:12514121
- Il17a (interleukin 17A): involved in, IMP PMID:31164412
- Irf6 (interferon regulatory factor 6): acts upstream of or within, IMP (part of epidermis development) PMID:17041601; IMP (occurs in skin) PMID:17041601; IGI with Sfn (occurs in skin) PMID:17041603; IMP (occurs in skin) PMID:17041603
- Klk8 (kallikrein related-peptidase 8): involved in, IMP PMID:17182622
- Nfkbiz (nuclear factor of kappa light polypeptide gene enhancer in B cells inhibitor, zeta): involved in, IMP PMID:26460049; IMP PMID:30224457
- Ppard (peroxisome proliferator activator receptor delta): acts upstream of or within, IMP PMID:11511099
- Ptch1 (patched 1): acts upstream of or within, IMP (occurs in epidermis basal layer) PMID:17631878
- Slurp2 (secreted Ly6/Plaur domain containing 2): acts upstream of or within, IMP (occurs in autopod skin) PMID:26967477
- Trp63 (transformation related protein 63): acts upstream of or within, IDA (occurs in epidermis basal layer) PMID:16601749

Genes annotated directly: involved in, IEA; ISO (4):
- Cdh13 (cadherin 13)
- Krt2 (keratin 2)
- Sdr16c5 (short chain dehydrogenase/reductase family 16C, member 5)
- Wnt16 (WNT family member 16)

GO term: keratinocyte proliferation
The multiplication or reproduction of keratinocytes, resulting in the expansion of a cell population. Keratinocytes are epidermal cells which synthesize keratin and undergo a characteristic change as they move upward from the basal layers of the epidermis to the cornified (horny) layer of the skin.
Identifier: GO:0043616
Parent terms: is a epithelial cell proliferation
